Organism: Homo sapiens
Source: Harmonizome dataset GeneRIF Biological Term Annotations
Set type: biological term
Association: gene-biological term associations from literature-supported statements describing functions of genes
Measurement: association by literature curation

Genes (2251):
AAAS, AACS, AATF, ABCA1, ABCB1, ABCC1, ABCC2, ABCC3, ABCG2, ABL1, ABO, ABRA, ACACB, ACADM, ACBD3, ACE, ACHE, ACP5, ACSS2, ACTA1, ACTB, ACTL6A, ACTN4, ACTR1A, ACTR6,
ACVR1, ACVRL1, ADAM10, ADAR, ADD1, ADGRE2, ADGRV1, ADI1, ADIPOQ, ADIRF, ADORA1, ADRA1A, ADRA2A, ADSL, AFAP1L2, AFF2, AFF3, AFF4, AGAP2, AGGF1, AGO1, AGO2, AGT, AGTPBP1, AGTR1,
AHCTF1, AHR, AHRR, AICDA, AIFM1, AIM2, AIPL1, AIRE, AKAP1, AKAP7, AKAP8L, AKR1B10, AKR1C1, AKR1C2, AKT1, AKT1S1, AKT2, AKT3, ALAS1, ALB, ALDH1A1, ALDH3A1, ALK, ALOX12B, ALOX15,
ALOX5, ALOXE3, ALPP, ALX3, ALYREF, AMER1, AMH, AMOT, AMOTL1, AMOTL2, ANG, ANGPT2, ANKLE2, ANKRD6, ANKS1B, ANP32A, ANP32B, ANXA1, ANXA11, ANXA2, ANXA4, ANXA5, ANXA6, AP2A1, APBA2,
APBB1, APC, APEX1, APLF, APLN, APLNR, APLP1, APLP2, APOA1, APOA4, APOB, APOBEC3A, APOBEC3B, APOBEC3C, APOBEC3G, APOC3, APOD, APOE, APOM, APP, APTX, AR, AREG, ARF6, ARFGEF1,
ARHGAP21, ARHGDIA, ARID1A, ARID5A, ARIH1, ARL5A, ARNT, ARR3, ARRB1, ARRB2, ARVCF, ARX, ASAH1, ASCL1, ASF1A, ASPA, ATF1, ATF2, ATF4, ATF6, ATM, ATN1, ATOH1, ATOX1, ATP8B1,
ATR, ATRX, ATXN1, ATXN3, ATXN7, ATXN7L3, AURKA, AURKB, AXIN1, AXIN2, AXL, AZGP1, B2M, BACE1, BACH1, BACH2, BAG1, BAG3, BAG6, BAMBI, BANF1, BANP, BAP1, BARD1, BAX,
BAZ1A, BAZ1B, BBC3, BBS10, BBS12, BCAS2, BCL10, BCL11A, BCL2, BCL2L1, BCL3, BCL6, BCOR, BCR, BDKRB2, BDNF, BHLHE40, BICD2, BIN1, BIRC2, BIRC3, BIRC5, BIRC7, BLM, BLOC1S4,
BLVRA, BMI1, BMP2, BMPR2, BNC1, BNC2, BNIP3, BOK, BRAF, BRAP, BRCA1, BRCA2, BRD2, BRD3, BRD4, BRD7, BRF1, BRINP1, BRIP1, BRMS1, BSG, BST2, BTC, BTRC, BUB1,
C19orf33, CA9, CAD, CALCA, CALM1, CALML3, CALR, CAMP, CAPG, CAPN3, CAPNS1, CARD10, CARD11, CARM1, CASP1, CASP14, CASP2, CASP3, CASP6, CASP7, CASP8, CASP8AP2, CASP9, CAV1, CBFB,
CBS, CBX3, CBX5, CCAR2, CCDC86, CCKBR, CCL11, CCL19, CCL2, CCL21, CCL26, CCL3, CCL4, CCL5, CCM2, CCN1, CCN2, CCN3, CCNA1, CCNA2, CCNB1, CCND1, CCND2, CCND3, CCNE1,
CCNG1, CCNL2, CCNT1, CCR2, CCR7, CD14, CD151, CD24, CD28, CD34, CD36, CD38, CD40, CD40LG, CD44, CD74, CD86, CD8A, CD99, CDC14B, CDC25B, CDC25C, CDC37, CDC5L, CDC6,
CDC7, CDC73, CDCA2, CDCA8, CDH1, CDH2, CDK1, CDK2, CDK2AP1, CDK4, CDK5, CDK5RAP3, CDK9, CDKN1A, CDKN1B, CDKN1C, CDKN2A, CDX2, CEACAM1, CEBPA, CEBPB, CELF3, CENPF, CENPM, CENPU,
CENPV, CEP290, CERKL, CETN2, CETP, CFH, CFL1, CFLAR, CFTR, CGB3, CHAT, CHCHD1, CHCHD4, CHD1, CHD8, CHEK1, CHEK2, CHGA, CHI3L1, CHRNA1, CHTF18, CHTF8, CHUK, CIAPIN1, CIB1,
CIDEA, CIITA, CIP2A, CITED1, CITED4, CIZ1, CKAP4, CKS1B, CLDN2, CLIC4, CLOCK, CLSPN, CLTA, CLTC, CLU, CMIP, CMKLR1, CNEP1R1, CNGA3, CNOT1, CNOT4, CNOT6, CNOT7, CNOT8, COIL,
COL1A1, COL1A2, COPS5, COX4I1, CPEB1, CPSF6, CPT1A, CRABP1, CRABP2, CREB1, CREBBP, CRH, CRHR2, CRIPTO, CRIPTO3, CRK, CRKL, CRNDE, CRP, CRTC1, CRTC2, CRX, CRY1, CRYAA, CRYAB,
CRYBA1, CRYBB1, CRYBB2, CRYGC, CRYGD, CSE1L, CSF1, CSF3, CSK, CSNK1A1, CSNK1D, CSNK1E, CSNK2A1, CSNK2A2, CSNK2B, CSPP1, CSRP3, CSTF2, CSTF3, CTBP1, CTCF, CTDNEP1, CTLA4, CTNNB1, CTNNBIP1,
CTNNBL1, CTNND1, CTNND2, CTSB, CTSL, CUL3, CUL4A, CUX1, CXCL1, CXCL10, CXCL12, CXCL2, CXCL8, CXCR2, CXCR3, CXCR4, CYBA, CYBB, CYLD, CYP19A1, CYP1A1, CYP1A2, CYP21A2, CYP26A1, CYP27A1,
CYP2B6, CYP2C8, CYP2C9, CYP2J2, CYP3A4, CYSLTR1, CYSLTR2, DACH1, DACT2, DAG1, DAPK1, DAPK3, DAXX, DAZAP1, DBF4B, DCAF7, DCANP1, DCC, DCN, DCPS, DCUN1D5, DDB1, DDB2, DDIT3, DDX11,
DDX28, DDX39B, DDX46, DDX5, DEAF1, DEDD, DEDD2, DEK, DFFA, DFFB, DGKE, DGKQ, DGKZ, DHCR7, DHFR, DHRS2, DHX32, DHX36, DHX9, DIABLO, DICER1, DIDO1, DIO2, DISC1, DKK1,
DKK3, DLC1, DLG1, DLK1, DLX3, DMD, DMPK, DNA2, DNAH5, DNAJA3, DNAJB1, DNAJB12, DNAJB14, DNAJB6, DNAJC27, DNAL1, DNASE1L3, DNM1L, DNMT1, DNTT, DNTTIP1, DOT1L, DPF2, DPP4, DPYSL2,
DR1, DRAP1, DRD1, DRD2, DROSHA, DSCC1, DSG1, DTL, DUOX1, DUOX2, DUSP16, DUSP4, DUSP5, DUSP6, DUT, DUX4L1, DVL1, DVL2, DYNLL1, DYRK1A, E2F1, E2F3, E2F4, E2F5, E2F6,
E4F1, EAF1, EAF2, ECA1, ECD, ECT2, EDF1, EDN1, EEA1, EED, EEF1A1, EGF, EGFR, EGLN1, EGLN2, EGLN3, EGR1, EGR3, EHD2, EHMT1, EHMT2, EI24, EID1, EIF2AK2, EIF2S1,
EIF3A, EIF3E, EIF4A3, EIF4E, EIF4EBP1, EIF4EBP3, EIF4G1, EIF5A, EIF5B, EIF6, ELAVL1, ELAVL4, ELF3, ELF4, ELF5, ELK1, ELOB, EMD, ENC1, ENDOG, ENO1, ENY2, EP300, EPB41, EPCAM,
EPHX1, EPO, ERBB2, ERBB3, ERBB4, ERCC1, ERCC2, ERCC3, ERCC4, ERCC6, ERCC8, ERG, ERH, ERRFI1, ESPL1, ESR1, ESR2, ESRRA, ESRRG, ETS1, ETV4, ETV6, EWSR1, EXO1, EXO5,
EZH2, EZR, F13A1, F2, F2R, F2RL2, F3, F7, F9, FABP5, FABP7, FADD, FAF1, FAN1, FANCA, FANCB, FANCC, FANCD2, FANCE, FANCI, FAS, FASLG, FASTK, FBL, FBP1,
FBXO25, FBXO32, FBXW5, FDFT1, FDPS, FEN1, FGF1, FGF10, FGF2, FGF3, FGF8, FGFR1, FHIT, FHL2, FIG4, FKBP3, FKBP4, FKBP5, FLCN, FLI1, FLII, FLNA, FLT3, FLT4, FMO3,
FMR1, FN1, FOLR1, FOLR2, FOS, FOSL1, FOXA1, FOXA2, FOXC2, FOXE1, FOXL2, FOXM1, FOXO1, FOXO3, FOXO4, FOXP1, FOXP2, FOXP3, FPR2, FSCN1, FSTL3, FTH1, FTO, FUS, FXR1,
FXR2, FYB1, FYRD1, FYTTD1, FZD10, G3BP1, GABARAP, GABPA, GABPB1, GADD45A, GADD45G, GADD45GIP1, GAEC1, GAL, GAPDH, GAPDHS, GATA1, GATA3, GATA4, GATA6, GDF15, GDF9, GEMIN2, GEMIN4, GEMIN5,
GFER, GFPT1, GFRA1, GFRA2, GHR, GHRL, GJA1, GJA3, GJA8, GLI1, GLI2, GLMP, GLO1, GLS2, GMCL1, GMNN, GNAI2, GNAL, GNAQ, GNAS, GNE, GNMT, GNRHR, GOLGA3, GPER1,
GPN1, GPN3, GPS2, GPX4, GRB2, GRIN3B, GRK5, GRM5, GSK3B, GSPT1, GSPT2, GSTO1, GSTP1, GTF2B, GTF2H2, GTF2H4, GTF2IRD1, GTF3C3, GTSE1, GYPA, GYS1, GZMH, GZMK, H1-0, H1-10,
H2AX, H3-4, H4C16, HAMP, HAND1, HAS1, HAVCR1, HAX1, HBA2, HBB, HBEGF, HBFQTL2, HDAC1, HDAC2, HDAC3, HDAC4, HDAC5, HDAC6, HDAC7, HDAC9, HDC, HDGF, HEMGN, HES1, HEXIM1,
HEY1, HGF, HIF1A, HIGD1A, HIKESHI, HIPK1, HIPK2, HIVEP3, HLA-A, HLA-B, HLA-DQA1, HLA-DRB1, HLCS, HLTF, HMBOX1, HMG20A, HMGA1, HMGB1, HMGN2, HMOX1, HNF1A, HNF1B, HNF4A, HNRNPA1, HNRNPA2B1,
HNRNPC, HNRNPF, HNRNPH1, HNRNPH2, HNRNPH3, HNRNPK, HNRNPL, HNRNPM, HNRNPU, HOMER2, HOMER3, HOXA10, HOXA4, HOXA9, HOXB13, HPSE, HRAS, HSD11B2, HSF1, HSF2, HSP90AA1, HSPA1A, HSPA4, HSPA5, HSPA6,
HSPA8, HSPA9, HSPB1, HSPB2, HSPD1, HTATIP2, HTT, ICAM1, ID1, ID2, ID3, IDH1, IDO1, IFI16, IFI27, IFNA1, IFNAR1, IFNB1, IFNG, IFNGR1, IFNGR2, IGBP1, IGF1, IGF1R, IGF2,
IGF2BP1, IGF2BP3, IGFBP1, IGFBP2, IGFBP3, IGFBP5, IGFBP6, IHH, IKBKB, IKBKE, IKBKG, IKZF1, IL10, IL12B, IL15, IL15RA, IL16, IL17A, IL17RD, IL1A, IL1B, IL1R2, IL1RN, IL2, IL20,
IL21, IL23A, IL27, IL2RA, IL33, IL37, IL4, IL6, IL6ST, IL7R, ILF3, ILK, ILKAP, IMMT, IMP3, ING1, ING2, ING4, ING5, INHBA, INPP5D, INS, INSL3, INSR, INTS13,
IP6K1, IPMK, IPO13, IPO4, IPO5, IPO7, IPO8, IQGAP1, IRAK1, IRF1, IRF2BP2, IRF3, IRF4, IRF5, IRF7, IRF8, IRS1, IRS2, ITGA2B, ITGA5, ITGA6, ITGAV, ITGB1, ITGB3, ITGB3BP,
ITPKB, ITPR3, JADE1, JAK2, JAZF1, JMJD1C, JMY, JPT1, JUN, JUNB, JUND, JUP, KAT2B, KAT5, KAT6A, KAT6B, KAT7, KAT8, KAZN, KCNH1, KCNIP3, KCNMA1, KCTD10, KDM1A, KDM2A,
KDM3B, KDM8, KDR, KEAP1, KHDC4, KHDRBS1, KHDRBS3, KIAA0319, KIDINS220, KIF23, KIF5B, KISS1, KIT, KL, KLF1, KLF11, KLF13, KLF2, KLF4, KLF5, KLF6, KLF8, KLHL14, KLK1, KLK2,
KLK3, KLK4, KLKB1, KLLN, KMT2A, KNG1, KPNA1, KPNA2, KPNA4, KPNA5, KPNA6, KPNA7, KPNB1, KRAS, KRIT1, KRT19, KRT35, KRT7, KSR1, L1CAM, LALBA, LAMB1, LAMTOR5, LARP1, LARP6,
LASP1, LBR, LCN2, LCOR, LDLR, LDLRAP1, LEF1, LEMD3, LGALS1, LGALS3, LGMN, LHX1, LHX3, LIF, LIMK1, LIMK2, LIMS2, LIPC, LITAF, LMBRD1, LMNA, LMNB1, LMNB2, LMO2, LMX1B,
LORICRIN, LOXL2, LPA, LPAR1, LPIN1, LPIN3, LPP, LRIF1, LRP1, LRP2, LRP8, LRPPRC, LRRC59, LSM8, LTB4R2, LTF, LY75, LY9, LYN, LYPLA1, LYST, LYZ, LZTFL1, LZTS1, MACC1,
MAD1L1, MAD2L1, MAEA, MAF, MAF1, MAFA, MAFIP, MALAT1, MALT1, MAOA, MAP1B, MAP1LC3B, MAP2K1, MAP2K2, MAP2K4, MAP2K5, MAP2K7, MAP3K1, MAP3K14, MAP3K7, MAP4, MAPK1, MAPK14, MAPK15, MAPK3,
MAPK8, MAPK9, MAPKAP1, MAPKAPK2, MAPKAPK3, MAPT, MARK2, MARK3, MATK, MATR3, MAVS, MBD2, MBNL1, MC1R, MCC, MCL1, MCM2, MCM3AP, MCRS1, MCTS1, MDC1, MDFIC, MDK, MDM2, MDM4,
MECOM, MECP2, MED1, MED13L, MEIS1, MET, METTL14, MIAT, MIB1, MICAL2, MID1, MIER1, MIF, MIP, MIR101-1, MIR124-1, MIR132, MIR135B, MIR142, MIR144, MIR145, MIR146A, MIR15A, MIR17, MIR192,
MIR199B, MIR200A, MIR200B, MIR200C, MIR21, MIR221, MIR223, MIR29B1, MIR30A, MIR34A, MIR375, MIR485, MIR494, MIR568, MIR613, MIR657, MITF, MKI67, MKI67P1, MKNK1, MKRN1, MLANA, MLH1, MLLT10, MLLT3,
MLLT6, MLXIPL, MME, MMP1, MMP13, MMP14, MMP2, MMP3, MMP7, MMP9, MMS19, MNDA, MNS1, MNX1, MOG, MORC2, MORC3, MPG, MPLKIP, MRC1, MRE11, MRPS12, MRTFA, MSH2, MSH3,
MSH4, MSH5, MSH6, MSN, MST1R, MSTN, MSX1, MT-ND4, MTA1, MTA2, MTDH, MTNR1B, MTOR, MTREX, MTTP, MUC1, MUC13, MUC3A, MUC4, MUC5AC, MUTYH, MVP, MX1, MX2, MYB,
MYC, MYD88, MYH9, MYLIP, MYO18A, MYO1C, MYOCD, NACC1, NAIF1, NAMPT, NANOG, NARF, NASP, NAT10, NBN, NCBP1, NCBP2, NCF1, NCOA1, NCOA2, NCOA3, NCOA4, NCOA6, NCOA7, NCOR1,
NCOR2, NCR2, NDC1, NDEL1, NDRG1, NDUFS1, NEAT1, NEDD4, NEDD8, NEIL1, NEK2, NEK9, NEO1, NET1, NEU1, NEU3, NEWENTRY, NFAT5, NFATC1, NFATC2, NFATC2IP, NFATC3, NFATC4, NFE2, NFE2L1,
NFE2L2, NFIA, NFIB, NFIC, NFIX, NFKB1, NFKB2, NFKBIA, NFKBIB, NFKBIZ, NFYA, NFYB, NGFR, NHERF1, NKAP, NKX2-1, NKX3-2, NLRC5, NLRP5, NMD3, NME1, NME2, NMNAT1, NMNAT2, NMNAT3,
NOD2, NOG, NOL3, NOLC1, NONO, NOP58, NOS1, NOS2, NOS3, NOSTRIN, NOTCH1, NOTCH2, NOTCH3, NOX1, NOX4, NPAP1, NPHS1, NPM1, NPM2, NPM3, NQO1, NR0B1, NR0B2, NR1D1, NR1D2,
NR1H2, NR1H3, NR1H4, NR1I2, NR1I3, NR2C1, NR2C2, NR2C2AP, NR2E1, NR2E3, NR2F1, NR2F2, NR3C1, NR3C2, NR4A1, NR4A2, NR4A3, NR5A1, NR5A2, NR6A1, NRAS, NRBP1, NRF1, NRG1, NRIP1,
NRM, NSD1, NSD3, NSMF, NTHL1, NTN1, NTRK1, NUAK2, NUCKS1, NUCLEOLIN, NUDC, NUDT16, NUDT6, NUMA1, NUP107, NUP133, NUP153, NUP155, NUP160, NUP205, NUP210, NUP214, NUP35, NUP42, NUP50,
NUP62, NUP88, NUP93, NUP98, NUPR1, NUSAP1, NUTF2, NUTM1, NVL, NXF1, OFD1, OGA, OGG1, OGT, ONECUT1, OPTN, OR10G2, ORC1, ORC2, ORF1, OSM, OTX2, P2RX7, PABPC1, PABPC4,
PABPC5, PABPN1, PADI2, PADI4, PAF1, PAGR1, PAK1, PALB2, PAM, PAQR5, PAQR7, PAQR8, PARG, PARK7, PARN, PARP1, PARP2, PARP3, PATL1, PATZ1, PAWR, PAX2, PAX4, PAX5, PAX6,
PAX8, PAX9, PBK, PCBD1, PCBP1, PCBP2, PCGF6, PCID2, PCLAF, PCM1, PCNA, PCOLCE, PCSK9, PCYT1A, PDCD1, PDCD4, PDCD6IP, PDE4B, PDE4D, PDIA3, PDK4, PDLIM2, PDLIM7, PDPK1, PDPN,
PDX1, PEA15, PEBP1, PECAM1, PELP1, PENK, PER1, PGR, PHAX, PHB1, PHB2, PHF19, PI4K2B, PI4KA, PIAS1, PIAS3, PIAS4, PICALM, PIDD1, PIGR, PIK3C2B, PIK3CA, PIK3CB, PIK3CG, PIK3R2,
PIM1, PIN1, PINK1, PIP4K2A, PIP4K2B, PIP5K1C, PIR, PKD1, PKD2, PKHD1, PKM, PKN1, PKN2, PKP1, PLA2G4A, PLAG1, PLAGL2, PLAU, PLAUR, PLCB1, PLCD1, PLCE1, PLCG1, PLD1, PLEC,
PLEK, PLEKHO1, PLK1, PLP1, PLPP7, PLSCR1, PMEL, PML, PNMT, PNRC1, POLB, POLD3, POLDIP2, POLE, POLG, POLH, POLI, POLK, POLL, POLR1B, POLR2A, POLR2B, POLR2C, POLRMT, POM121,
POMC, POMT1, POMZP3, POSTN, POT1, POU2F1, POU5F1, PPARA, PPARD, PPARG, PPARGC1A, PPARGC1B, PPIA, PPIG, PPIL4, PPM1A, PPM1D, PPM1H, PPME1, PPP1CA, PPP1CB, PPP1CC, PPP1R10, PPP1R13B, PPP1R13L,
PPP1R14A, PPP1R15A, PPP1R8, PPP2CA, PPP2R2A, PPP2R2B, PPP2R5A, PPP2R5C, PPP3CA, PPP3CB, PPP3R1, PQBP1, PRAME, PRDM16, PRDX1, PRDX2, PRDX3, PRDX4, PRDX5, PREP, PRICKLE1, PRKAA2, PRKAB1, PRKACA, PRKACB,
PRKAR1A, PRKAR2B, PRKCA, PRKCD, PRKCE, PRKCG, PRKCH, PRKCQ, PRKCZ, PRKD1, PRKD2, PRKD3, PRKDC, PRKG1, PRKRA, PRM1, PRM2, PRMT1, PRMT2, PRMT5, PRNP, PROM1, PROX1, PRPF19, PRPF3,
PRPF31, PRPF40A, PRPF6, PRPF8, PRR14, PSEN1, PSG5, PSIP1, PSMB1, PSMB10, PSMB5, PSMB9, PSMC3IP, PSMD10, PSMD4, PSMD7, PSMD9, PSME3, PSME4, PTBP1, PTEN, PTGER1, PTGES, PTGES3, PTGFR,
PTGS2, PTH1R, PTHLH, PTK2, PTK6, PTMA, PTPA, PTPN11, PTPN6, PTPRA, PTPRC, PTPRZ1, PTTG1, PTX3, PUS1, PXN, PYHIN1, RAB23, RAB27B, RAB3IP, RAB5A, RAC1, RACK1, RAD17, RAD18,
RAD21, RAD23B, RAD51, RAD52, RAD9A, RAF1, RAG2, RAI14, RAMAC, RAN, RANBP1, RANBP2, RANBP3, RAPGEF3, RAPGEF4, RARA, RARG, RASSF1, RASSF5, RB1, RB1CC1, RBCK1, RBFOX3, RBM10, RBM15B,
RBM20, RBM3, RBM4, RBM7, RBM8A, RBMXL2, RBMY1A1, RBPJ, RBX1, RCAN1, RCC1, RCOR1, RDX, RECQL, RECQL4, REEP3, REEP4, REL, RELA, RELB, REST, RET, RETN, REV1, RFC2,
RFX1, RFX5, RFXAP, RGS16, RGS4, RHOA, RHOB, RHOG, RIOX2, RIPK3, RN7SK, RNASE1, RNASEH1, RNF111, RNF13, RNF4, RNF41, RNF43, RNF8, RNMT, RNU2-1, ROCK1, RORA, RORC, RP9,
RPA1, RPA2, RPAIN, RPAP3, RPE65, RPL35, RPL5, RPL7, RPLP0, RPS2, RPS6, RPS6KA1, RPS6KA2, RPS6KA3, RPS6KB1, RRM2, RRP1B, RRP9, RSF1, RUNX1, RUNX1T1, RUNX2, RUNX3, RXRA, RYR2,
S100A11, S100A4, S100A6, S100A7, S100A8, S100A9, S100B, S100P, S1PR1, SACK1H, SAE1, SAFB, SAFB2, SALL4, SAMHD1, SAP30L, SARS1, SART3, SATB1, SBDS, SCARB1, SCD, SCGB1A1, SCNN1A, SCT,
SCYL1, SDC1, SDC4, SDHC, SEC61B, SECISBP2, SEH1L, SELE, SELL, SELP, SEMG1, SENP1, SENP2, SENP5, SEPTIN9, SERPINA1, SERPINA4, SERPINA6, SERPINB10, SERPINB5, SERPINE1, SERPINF1, SERTAD2, SET, SETD6,
SETX, SF1, SF3B1, SFN, SFPQ, SFRP2, SFTPA1, SFTPB, SGK1, SGK3, SGO1, SH3GLB2, SHANK3, SHC1, SHC4, SHH, SHMT1, SHMT2, SHOX, SI, SIAH1, SIK2, SIK3, SIM1, SIM2,
SIPA1, SIRT1, SIRT2, SIRT3, SIRT7, SIVA1, SIX1, SIX2, SIX3, SKP2, SLAMF6, SLBP, SLC10A1, SLC16A1, SLC25A1, SLC25A4, SLC2A2, SLC2A5, SLC2A9, SLC34A1, SLC46A1, SLC4A11, SLC51A, SLC51B, SLC5A8,
SLC6A4, SLC7A1, SLC8A1, SLC9A1, SLCO1A2, SLCO1B1, SMAD1, SMAD2, SMAD3, SMAD4, SMAD5, SMAD7, SMARCA2, SMARCA4, SMARCA5, SMARCB1, SMARCD1, SMARCD2, SMARCD3, SMC1A, SMN1, SMN2, SMNDC1, SMOX, SMPD1,
SMURF1, SNAI1, SNAI2, SNCA, SND1, SNRNP70, SNRPA, SNRPA1, SNRPB2, SNTA1, SNUPN, SOAT2, SOCS1, SOCS3, SOD1, SOD2, SOX10, SOX11, SOX2, SOX4, SOX6, SOX9, SP1, SP100, SP110,
SP140, SP3, SPANXA1, SPARC, SPAST, SPHK1, SPHK2, SPI1, SPIN2A, SPP1, SPRY2, SQSTM1, SRC, SRD5A1, SREBF1, SREBF2, SRF, SRI, SRP68, SRP72, SRRM1, SRSF1, SRSF2, SRSF3, SRSF5,
SRSF7, SRY, SS18, SSB, SSBP3, SSX2, SSX2IP, STAG1, STAG2, STAT1, STAT2, STAT3, STAT5A, STAT5B, STAT6, STAU1, STK11, STK4, STMN1, STRADA, STRAP, STUB1, SUGT1, SULT2B1, SUMO1,
SUMO2, SUMO3, SUN1, SUN2, SUPT7L, SURF1, SUV39H1, SYK, SYMPK, SYN1, SYNCRIP, SYNE1, SYNE2, TAB2, TAB3, TAF10, TAF15, TAF1A, TAF6L, TAFAZZIN, TAOK2, TARBP2, TARDBP, TASP1, TBK1,
TBP, TBPL2, TBX1, TBX21, TBX5, TBXA2R, TCF7L1, TCF7L2, TDG, TDP2, TDRP, TEAD1, TEAD4, TEC, TENM2, TERF1, TERF2, TERT, TET1, TET3, TFAM, TFAP2C, TFEB, TFRC, TGFB1,
TGFB2, TGFBR1, TGIF1, TGM2, THAP1, THBS1, THPO, THRA, THRB, TIA1, TIMELESS, TIMM50, TINF2, TIPIN, TJP1, TJP2, TK1, TLE2, TLN1, TLR2, TLR3, TLR4, TLR7, TLR8, TLR9,
TM7SF2, TMEM18, TMEM201, TMEM43, TMPO, TMSB4X, TNF, TNFAIP1, TNFAIP3, TNFAIP8, TNFRSF10B, TNFRSF11A, TNFRSF11B, TNFRSF13C, TNFRSF1A, TNFRSF1B, TNFRSF8, TNFSF10, TNFSF11, TNFSF12, TNFSF13B, TNIP1, TNKS, TNPO1, TNPO2,
TNPO3, TNS4, TOB1, TOMM70, TOP1, TOP2A, TOP2B, TOPBP1, TOPORS, TOR1A, TOR1AIP1, TP53, TP53BP1, TP53INP1, TP53INP2, TP63, TP73, TPH2, TPR, TPX2, TRA2B, TRADD, TRAF1, TRAF2, TRAF3,
TRAF4, TRAF6, TRAIP, TRAP1, TRIB3, TRIM16, TRIM21, TRIM22, TRIM28, TRIM29, TRIM40, TRIM41, TRIM5, TRIM63, TRIP11, TRIP6, TRIT1, TRO, TRPC1, TRPC3, TRPC5, TRPC6, TSC1, TSC2, TSC22D3,
TSLP, TSPYL2, TSR1, TTF1, TTK, TTN, TTPA, TUBA1B, TUBB, TUBB2A, TUBB4A, TUBB4B, TUT1, TWIST1, TWIST2, TXN, TXNIP, TXNRD2, TYMS, U2AF1, U2AF1L4, UBA2, UBE2D1, UBE2E1, UBE2E2,
UBE2G2, UBE2I, UBE2W, UBLCP1, UBR5, UCHL1, UCK2, UCN, UCP1, UFM1, UGT1A1, UGT1A9, UHRF2, UIMC1, UNG, UPF1, UPF3A, UPF3B, USF1, USH2A, USO1, USP1, USP16, USP19, USP22,
USP34, USP7, UTS2R, UXT, VAMP7, VAPB, VAV3, VCAM1, VCP, VDR, VEGFA, VEGFC, VEGFD, VHL, VIM, VIPR1, VPS33A, VRK1, VRK2, VSNL1, VWF, WAPL, WAS, WASF3, WASL,
WDR48, WDR5, WDR62, WDR77, WEE1, WFDC5, WNT1, WNT2, WNT3A, WNT5A, WRAP53, WRN, WRNIP1, WT1, WTAP, WTIP, WWOX, WWP1, WWTR1, XIAP, XIST, XPA, XPO1, XPO4, XPO5,
XPO6, XPO7, XRCC1, XRCC3, XRCC5, XRCC6, YAP1, YARS1, YBX1, YES1, YTHDC1, YWHAG, YWHAH, YWHAQ, YWHAZ, YY1, ZAP70, ZBED1, ZBTB16, ZBTB25, ZBTB33, ZBTB35, ZBTB7A, ZC3H7B, ZC3HC1,
ZEB1, ZEB2, ZFAND6, ZFHX3, ZFP36, ZFPM1, ZHX1, ZIC3, ZMAT3, ZMIZ2, ZMPSTE24, ZNF148, ZNF224, ZNF239, ZNF24, ZNF260, ZNF266, ZNF268, ZNF300, ZNF335, ZNF366, ZNF451, ZNF461, ZNF467, ZNF653,
ZNF764

Set: nuclear
